calcium activated phosphatidylserine scrambling
Xenopus tropicalis, Gene Ontology annotations

The movement of a population of phosphatidylserine molecules from one leaflet of the plasma membrane bilayer to the opposite leaflet as a result of a calcium stimulus.

Identifier: GO:0061589
Parent terms: is a calcium activated phospholipid scrambling
Aspect: biological process
Evidence codes: IBA biological aspect of ancestor

Genes annotated directly: involved in, IBA (5):
ano6, ano9, LOC100490855, LOC101732476, LOC101732542
